ion channel activity
Mus musculus, miEAA, miRPathDB GO Molecular function mature

microRNAs (10):
mmu-miR-148a-3p mmu-miR-148b-3p mmu-miR-151-5p mmu-miR-152-3p mmu-miR-1960 mmu-miR-323-3p mmu-miR-33-5p mmu-miR-488-3p mmu-miR-582-5p mmu-miR-669g
